GeneRIF Biological Term Annotations
Organism: Homo sapiens
Source: Harmonizome
Statements describing functions of genes distilled from biomedical publications

ELANE, LYZ, VEGFA (periplasmic)
ANGPT2, TEK, TIE1, VEGFA (tie2tie1)
BDNF, DRD2, SLC6A4 (aws)
ATG4C, BECN1, MIR154, MIR376B, MIR431, MTOR (mir376b)
L1RE1, PIWIL2, PIWIL4 (pirnas)
IL12RB1, IL1B, IL4R, TNF (t863a857)
AGER, AGTR1, CYP2C9, VEGFA (irbesartan)
NOTCH1, SHH (brp)
EIF4EBP2, EIF4EBP3 (phasii)
MT-TA, MT-TK (m8348ag)
CFP, DEFB4A, ICAM1, LY96, TLR4, TNF (lipooligosaccharide)
KCNE1, KCNE3, KCNQ1 (mink5958)
NAT1, NAT2 (dyes)
BRAF, KRAS (filiform)
MTRR, TNF (nodulosis)
HRAS, TP53 (malathion; A diester that is butanedioate substituted by a (dimethoxyphosphorothioyl)sulfanediyl group at position 2. (Chemical Entities of Biological Interest Ontology, CHEBI_6651))
MIR301B, TP63 (mir301b)
FOS, PKD1L3 (geniculate)
ATM, CXCL8 (nonsuppurative)
ASIP, KIT, MC1R, SPRED1, TPCN2 (freckling; Disorders of increased melanin pigmentation that develop without preceding inflammatory disease. (Experimental Factor Ontology, EFO_0003963))
EDN1, SLCO1B1, SLCO1B3 (bosentan)
ALDH18A1, IGF1, MAPK8 (uncharacterised)
RACK1, HIF1A, SAT1, SAT2 (ssat1)
ABAT, DRD2, LMO4, PRKN (somatosensory)
INS, UMOD (disproportionate)
CCND2, LILRA4, VEGFA (ipc)
ADRB2, SLC46A1 (e185)
AIFM1, CC2D2A, TSHR, VEGFA (ventriculomegaly; An increase in size of the ventricular system of the brain. (Human Phenotype Ontology, HP_0002119))
GPHN, TBX3 (horns)
FSHR, KITLG (paap)
